microRNA set: GO0005605 basal lamina
Species: Mus musculus
Database: miEAA, miRWalk GO mature

microRNAs (8):
- mmu-let-7b-5p
- mmu-miR-124-3p
- mmu-miR-149-5p
- mmu-miR-181a-5p
- mmu-miR-30e-5p
- mmu-miR-340-5p
- mmu-miR-34b-5p
- mmu-miR-541-5p
